Gene set: GOBP_REGULATION_OF_SKELETAL_MUSCLE_TISSUE_REGENERATION
Species: Mus musculus
Database: MSigDB 2026.2.Mm, GO biological process
Description: regulation of skeletal muscle tissue regeneration
Exact source: GO:0043416

Members (15):
- Abhd17a (abhydrolase domain containing 17A)
- Capn3 (calpain 3)
- Cd36 (CD36 molecule)
- Gjd4 (gap junction protein, delta 4)
- Hopx (HOP homeobox)
- Igf1 (insulin-like growth factor 1)
- Mapk1 (mitogen-activated protein kinase 1)
- Mir675 (microRNA 675)
- Myod1 (myogenic differentiation 1)
- Myoz1 (myozenin 1)
- P2rx5 (purinergic receptor P2X, ligand-gated ion channel, 5)
- Ppard (peroxisome proliferator activator receptor delta)
- Sox15 (SRY (sex determining region Y)-box 15)
- Spaar (small regulatory polypeptide of amino acid response)
- Stx11 (syntaxin 11)
